# PMC2810404__F6

Organism: Homo sapiens
Source: Harmonizome dataset PFOCR Pathway Figure Associations 2023
Set type: pathway

Hepatocyte expression of Serum Response Factor is essential for liver function, hepatocyte proliferation and survival, and postnatal body growth in mice (Pathway Figure Optical Character Recognition, )

Genes (20):
- CCNB1 (cyclin B1)
- CCNB2 (cyclin B2)
- CDC20 (cell division cycle 20)
- EGFR (epidermal growth factor receptor)
- ELK1 (ETS transcription factor ELK1)
- GHR (growth hormone receptor)
- GRB2 (growth factor receptor bound protein 2)
- HSD17B2 (hydroxysteroid 17-beta dehydrogenase 2)
- HSD3B2 (hydroxy-delta-5-steroid dehydrogenase, 3 beta- and steroid delta-isomerase 2)
- IGF1 (insulin like growth factor 1)
- IGFALS (insulin like growth factor binding protein acid labile subunit)
- IGFBP3 (insulin like growth factor binding protein 3)
- LIFR (LIF receptor subunit alpha)
- MCM10 (minichromosome maintenance 10 replication initiation factor)
- MCM2 (minichromosome maintenance complex component 2)
- MCM4 (minichromosome maintenance complex component 4)
- MCM5 (minichromosome maintenance complex component 5)
- RAD51 (RAD51 recombinase)
- SRF (serum response factor)
- TOP2A (DNA topoisomerase II alpha)

Study: PMC2810404
Link: https://pfocr.wikipathways.org/figures/PMC2810404__F6.html
